microRNA set: regulation of epithelial cell proliferation
Species: Mus musculus
Database: miEAA, miRPathDB GO Biological process mature

microRNAs (7):
mmu-miR-135a-5p, mmu-miR-135b-5p, mmu-miR-206-3p, mmu-miR-222-3p, mmu-miR-27a-5p, mmu-miR-532-5p, mmu-miR-582-5p
